Organism: Homo sapiens
Source: ChEA3 tissue library, circulatory
Content: genes co-expressed with the factor in samples of this tissue

Co-expressed genes (300):
POLK, KRABD5, THAP5, THAP6, ZNF667, GPALPP1, PIK3C3, SLC35A3, TMEM106B, ZNF568, TCEANC2, DNAL1, ALG11, LYRM7, ZNF529, ZNF440, ZNF506, CA5B, GK5, RUFY2, ZNF546, ZNF765, AGO3, NAPG, STXBP4,
PTBP2, PTEN, ZNF780A, ZNF791, ABRAXAS1, TMEM67, ZNF611, ARIH1, CCDC30, ZNF555, PDXDC2P, ZNF562, USF3, SCAND2P, ZNF347, TYW5, RP11-307A17.2, TTC39B, PIAS2, ZNF891, USP45, ZNF383, CARF, EFCAB6, TBC1D32,
ZNF566, ZNF224, ZNF788P, HACE1, FBXL20, ZNF429, ZNF493, ZNF37BP, DCUN1D1, KIAA0825, PUS7L, ZNF234, ZNF8, ZNF844, PTGR2, SLC25A16, ALG10B, SNX13, LIN7C, ASPA, NHLRC3, ZNF382, ZNF431, ADCY2, SAR1B,
FBXL4, ZNF548, DNAJB14, GPR155, ZNF621, BRWD1, ZNF780B, KANSL1L, ZNF605, TSNAX, ZDHHC17, ZNF37A, CNTLN, ZNF570, PPM1A, SHPRH, MRPL42, SSBP2, MTX3, WHAMMP3, CTCFL, RP11-455G16.1, ANGEL2, CCDC66, ZNF470,
ZNF439, MTO1, TBL1XR1, INPP5B, SLC60A2, ZFP14, FAM227A, ZNF141, MYSM1, ZNG1A, XIAP, ZNF708, SMAD2, ZNF445, GLB1L3, CCDC171, HAPSTR1, SAMD8, RC3H1, ZBTB25, RAB11FIP2, GTPBP10, ASB3, ERBIN, MDM4,
C4BPB, CTD-2311M21.2, PPP1R12A, PDE6A, NUFIP2, ZNF264, TIMM23B, EPM2AIP1, ATXN3, TMEM161B, ZNF829, CDKL5, PAPOLG, DBT, MCF2L2, ZNF225, MFSD8, PHC3, GADL1, KCNV1, HELB, FBXO3, MINDY2, ARID2, CEP57L1,
KIR3DX1, SMAD4, ZNF557, PFN1P2, HELZ, PLA2G12A, CACUL1, DDHD1, INO80D, WFDC1, BMS1P1, E2F5, NAPB, TMEM236, MBD5, PRDM5, QTMAN, C12orf76, ZNF564, STK3, GABPB2, TEX9, TNRC6B, ACSBG1, SAG,
MKLN1, ZFP82, GDAP2, PLEKHA5, SLC35E3, SCAI, AP4S1, TRIM38, MAGI2, ASCC1, ZBTB20, MIGA1, ZNF441, TMEM116, ZNF44, RP11-226E21.4, RUFY3, CTD-2554C21.2, SLC30A4, CTD-2245F17.3, MYO9A, TULP4, LCLAT1, RBM12B, RGMA,
AL023806.1, METTL8, PTAR1, SUZ12P1, LHFPL5, DTWD2, INTS6, ZNF674, HLA-DQA1, EPS15, ANKRD20A19P, TMEM168, PGBD4, HERC4, KLRD1, EMSY, CREB1, PYGO1, POC1B, ZNF527, RP11-504P24.3, CATSPER2, ADH4, DMAC2L, SERPINA10,
ATRX, NPHP3, RPP14, C5AR2, ZNF638, CTDSPL2, TRIM33, CYB5R5, BBIP1, FMR1, CROCCP3, RP11-484L7.2, CCDC91, OLA1P3, ZNF233, ZNF91, TAS2R30, ZNF680, ACAP2, RP11-646I6.3, CCDC125, CCDC122, PALS2, SPEF2, TAOK1,
FAM221A, CYB5R4, ZNF587, SPATA6L, UGT1A1, ZDHHC15, MLH3, CSMD3, DNAJC24, CAPS2, TRAPPC3L, AC156455.2, ODF2L, ZBTB37, CFAP69, UBN2, SREK1, IRAK1BP1, SYT15, N4BP2, TIGD1, ZNF660, FGF13, ZBTB44, MMS22L,
GPATCH2L, PCDHA4, LRIG2, CD38, ZNF426, ZNF814, ZNF774, WHAMMP2, KIAA2012, DLEU1, TENT2, POU5F2, DELEC1, S100PBP, POU2F1, AC008072.1, ZNF736, PPP5D1P, RP11-386I23.1, SLC27A5, PGGT1B, RBAK, ADGRF1, TET2, ZNF283

Transcription factor: ZNF626 (zinc finger protein 626)
